Organism: Homo sapiens
Source: Harmonizome dataset Pathway Commons Protein-Protein Interactions
Set type: interacting protein
Association: protein-protein associations from low-throughput or high-throughput protein-protein interaction data
Measurement: association by data aggregation

Genes (801):
AAK1, AAMP, ABCD3, ACACA, ACAT1, ACOX1, ACTA2, ACTB, ACTBL2, ACTN4, AGL, AGO1, AGO2, AHCY, AHCYL1, AHCYL2, AHNAK, AHSA1, AIFM1, AIMP1, AIMP2, ALB, ALDH1B1, ALDH3A2, ALYREF,
AMPD1, ANAPC1, ANK2, ANKFY1, ANP32A, ANXA1, ANXA2, AP2A1, AP2B1, AP2M1, ARFGEF2, ARG1, ASAH1, ASPRV1, ATG12, ATG16L1, ATG3, ATG4B, ATG7, ATP2A2, ATP5F1A, ATP5F1B, ATP6V1G2, AURKA, AURKB,
AZGP1, AZI2, BAG4, BCAP31, BCL2L2-PABPN1, BLMH, BMP2K, BUB3, C18orf32, C1QBP, CAD, CALCOCO2, CALML3, CALML5, CALR, CAMK1D, CAMK2D, CAMK2G, CAMKK2, CAND1, CANX, CAPRIN1, CAPZB, CARM1, CASP14,
CAT, CAVIN1, CBR1, CCT2, CCT3, CCT4, CCT6A, CCT7, CDC5L, CDK3, CDSN, CHLSN, CHMP2A, CHTOP, CKAP4, CKB, CLTC, CLTCL1, COPA, COPB1, COPB2, COPE, COPG1, CORO1C, CPAP,
CPNE7, CPSF6, CSE1L, CSNK2A1, CSTA, CTPS1, CTSA, CUL3, CUL9, CYLD, DAP3, DARS1, DAZAP1, DCAF1, DCD, DDB1, DDOST, DDR1, DDX1, DDX17, DDX20, DDX21, DDX24, DDX3X, DDX41,
DDX5, DGAT2L7P, DHX15, DHX30, DHX36, DHX9, DLAT, DLST, DNAJA1, DNAJA2, DNAJB6, DNAJC10, DNAJC13, DOK1, DOK7, DPF2, DSC1, DSG1, DSG4, DSP, DUT, DYNC1H1, DYNC1I2, DYNC1LI1, DYNC1LI2,
DYNLL1, EBNA1BP2, ECPAS, EEF1A1, EEF1A2, EEF1B2, EEF1D, EEF1G, EEF2, EFTUD2, EIF2AK2, EIF3A, EIF3B, EIF3C, EIF3D, EIF3E, EIF3G, EIF3H, EIF3I, EIF3L, EIF4A1, EIF4G1, ELAVL1, ENO1, ENO2,
EPPK1, EPRS1, ERCC1, ERCC4, EWSR1, EXOSC10, EXOSC3, EZR, F7, FABP5, FAM120A, FAM91A1, FASN, FAU, FBXO22, FER, FLG, FLG2, FLII, FLNA, FLNB, FLNC, FOXK1, FOXK2, FTO,
FTSJ3, FUS, FYCO1, G3BP1, G3BP2, GABARAP, GABARAPL2, GAK, GANAB, GAPDH, GARS1, GCN1, GEMIN4, GEMIN5, GFAP, GGH, GLO1, GM2A, GMPS, GNL3, GOLGB1, GPC6, GPI, GPRC5A, GRWD1,
GSK3A, GSK3B, GSN, GSTP1, GTF2I, GTF3C3, GTPBP4, GUCY2F, GYS1, H1-10, H1-2, H2AC4, H2BC13, H2BC21, H4C6, HACD3, HADHA, HADHB, HCFC1, HDAC6, HERC2, HMGB1, HNRNPA0, HNRNPA1, HNRNPA2B1,
HNRNPA3, HNRNPAB, HNRNPC, HNRNPCL1, HNRNPD, HNRNPDL, HNRNPF, HNRNPH1, HNRNPH2, HNRNPH3, HNRNPK, HNRNPL, HNRNPM, HNRNPR, HNRNPU, HNRNPUL1, HP, HRNR, HSD17B10, HSD17B4, HSP90AA1, HSP90AA2P, HSP90AB1, HSP90AB2P, HSP90B1,
HSPA1B, HSPA1L, HSPA4, HSPA4L, HSPA5, HSPA6, HSPA7, HSPA8, HSPA9, HSPB1, HSPD1, HSPE1, HSPH1, HUWE1, HYOU1, IARS1, IDS, IGF2BP1, IGF2BP3, IGHA1, IGHM, IGKV1-5, IGLC1, IKBKE, ILF2,
ILF3, IMPDH2, IPO5, IPO7, IQGAP1, IQSEC1, IRGQ, JUP, KARS1, KCNH2, KEAP1, KHSRP, KLHL12, KPNA1, KPNA3, KPNA4, KPNB1, KRT1, KRT10, KRT13, KRT14, KRT15, KRT16, KRT17, KRT18,
KRT19, KRT2, KRT24, KRT3, KRT31, KRT33B, KRT35, KRT4, KRT5, KRT6A, KRT6B, KRT6C, KRT7, KRT71, KRT75, KRT76, KRT77, KRT78, KRT8, KRT80, KRT82, KRT85, KRT9, KTN1, KYAT3,
LAMB2, LANCL1, LARP1, LARP4B, LARS1, LGALS3BP, LIG4, LIMA1, LIN7A, LRRC15, LRRC47, LUC7L2, LYAR, LYZ, MAGED1, MAP1A, MAP1B, MAP1LC3B, MAP1S, MAP3K11, MAPK14, MAPK8, MARK2, MARK3, MARK4,
MARS1, MATR3, MCCC2, MCM3, MDH2, MDN1, MELK, MIF, MKLN1, MLEC, MMP2, MOV10, MPP2, MRE11, MSH2, MSH6, MTPN, MVP, MYBBP1A, MYH11, MYH9, MYL6, MYO1C, NAP1L1, NAP1L4,
NAT10, NBR1, NCAPD3, NCBP1, NEDD4, NEK9, NFKB1, NIPSNAP1, NIPSNAP2, NOC3L, NOM1, NONO, NOP2, NPM1, NQO2, NSF, NSUN2, NUAK1, NUCLEOLIN, NUDT1, NUDT21, NUMA1, NUP153, NUP210, NUP50,
NUP88, OTUB2, P4HB, PABPC1, PABPC4, PABPN1, PACS1, PAICS, PAIP2, PCMT1, PCNA, PDCD6, PDHB, PDIA3, PDIA4, PDIA6, PDPK1, PDXK, PEBP1, PEF1, PFN1, PFN2, PGAM5, PHB1, PHB2,
PHGDH, PIGK, PIM1, PKM, PKN1, PKN2, PKP1, PLEC, PLOD1, PLOD3, PLRG1, POLR1A, POLR1C, POLR2E, PPIA, PPL, PPP1CC, PPP2R1A, PPP2R1B, PPP2R3A, PPP3CB, PRDX1, PRDX2, PRDX3, PRDX4,
PRDX6, PRKAA1, PRKAA2, PRKAB1, PRKAB2, PRKACA, PRKAG1, PRKAG2, PRKCA, PRKCD, PRKCI, PRKCSH, PRKDC, PRKN, PRMT1, PRPF19, PRPF38B, PRPF6, PRPF8, PRPH, PSMA2, PSMA4, PSMA6, PSMA7, PSMB1,
PSMB4, PSMC1, PSMC2, PSMC3, PSMC4, PSMC5, PSMC6, PSMD1, PSMD11, PSMD12, PSMD13, PSMD2, PSMD3, PSMD4, PSPC1, PTBP1, PTK2B, PUF60, PURA, PWP1, PYGL, QARS, RAB11FIP5, RACK1, RAD50,
RAE1, RAN, RANBP2, RANBP6, RANBP9, RANGAP1, RARS1, RASSF5, RBBP4, RBBP7, RBM28, RBM34, RBM39, RBM4B, RBMX, RBMXL2, RCBTB1, RCN2, RFC1, RFC2, RFC4, RNH1, RO60, RPL10, RPL10A,
RPL10L, RPL11, RPL12, RPL13, RPL13A, RPL14, RPL15, RPL17, RPL18, RPL18A, RPL19, RPL21, RPL22, RPL23, RPL23A, RPL24, RPL26, RPL27, RPL27A, RPL28, RPL3, RPL30, RPL31, RPL34, RPL35A,
RPL36, RPL37A, RPL38, RPL4, RPL5, RPL6, RPL7, RPL7A, RPL8, RPLP0, RPLP1, RPLP2, RPN1, RPN2, RPS10, RPS11, RPS12, RPS13, RPS14, RPS15A, RPS16, RPS17, RPS18, RPS19, RPS2,
RPS20, RPS21, RPS23, RPS24, RPS25, RPS26, RPS27, RPS28, RPS29, RPS3, RPS3A, RPS4X, RPS5, RPS6, RPS6KA1, RPS6KA3, RPS6KA4, RPS6KA6, RPS7, RPS8, RPS9, RPSA, RPTN, RRBP1, RRP1,
RSL1D1, RTCB, RTRAF, RUVBL1, RUVBL2, S100A8, S100A9, SAFB, SAFB2, SAMHD1, SDHA, SEC23A, SEC23B, SEC24C, SEH1L, SERBP1, SERPINA1, SERPINB3, SERPINB4, SERPINB5, SERPINH1, SF3A1, SF3B1, SF3B2, SF3B3,
SF3B4, SFPQ, SGPL1, SHMT1, SIK2, SIK3, SIRT7, SLC16A1, SLC25A13, SLC25A3, SLC25A5, SLC25A6, SLX4, SLX4IP, SMARCA4, SMARCB1, SMARCC1, SMARCC2, SMC1A, SMC4, SNRNP200, SNRNP27, SNRNP70, SNRPA, SNRPB,
SNRPC, SNRPD1, SNRPD2, SNRPD3, SNRPE, SNRPF, SNRPG, SPR, SPTAN1, SPTBN1, SQSTM1, SRP14, SRP9, SRPK1, SRRM2, SRSF1, SRSF10, SRSF11, SRSF2, SRSF3, SRSF4, SRSF5, SRSF7, SSB, SSBP1,
SSR4, STAU1, STBD1, STIP1, STK10, STK3, STK4, STRAP, STRBP, SUB1, SURF4, SYK, SYNCRIP, TAF15, TANK, TARDBP, TBC1D2B, TBK1, TBKBP1, TCP1, TF, TFG, TGM1, THOC6, TIA1,
TIAL1, TIMM44, TIMM50, TMC1, TMED10, TMED2, TMED9, TMEM160, TNIK, TNK1, TNK2, TNPO1, TNRC6B, TOP1, TP53BP1, TPR, TRA2A, TRAP1, TRIM21, TRIM28, TRIM45, TSLIG3A, TSR2, TTBK2, TTN,
TUBA1B, TUBA1C, TUBA4A, TUBB, TUBB1, TUBB2A, TUBB4B, TUFM, TUT4, TXN, U2AF1, U2AF2, UBA5, UBA52, UBC, UBE2O, UBR5, UCHL5, ULK3, UNC80, UPF1, USP32, USP5, USP53, VCP,
VIM, VSIG8, WBP2, WDR48, WDR5, WDR62, WDR77, WWOX, XPNPEP3, XPO1, XRCC5, XRCC6, XRN2, YAE1, YBEY, YBX1, YBX3, YWHAE, YWHAG, YWHAQ, YWHAZ, ZBTB1, ZNF207, ZNF326, ZNF638,
ZYX

Gene set: TGM3
transglutaminase 3. Transglutaminases are enzymes that catalyze the crosslinking of proteins by epsilon-gamma glutamyl lysine isopeptide bonds. While the primary structure of transglutaminases is not conserved, they all have the same amino acid sequence at their active sites and their activity is calcium-dependent. The protein encoded by this gene consists of two polypeptide chains activated from a single precursor protein by proteolysis. The encoded protein is involved the later stages of cell envelope formation in the epidermis and hair follicle. [provided by RefSeq, Jul 2008] (NCBI Entrez Gene Database, 7053)
Link: http://www.ncbi.nlm.nih.gov/gene/7053
